Organism: Homo sapiens
Source: Harmonizome dataset Pathway Commons Protein-Protein Interactions
Set type: interacting protein
Association: protein-protein associations from low-throughput or high-throughput protein-protein interaction data
Measurement: association by data aggregation

Genes (10):
FANCA, PCNA, HELQ, RAD51, ATR, RAD18, FANCI, FANCD2, FANCG, POLDIP2

Gene list: POLN
polymerase (DNA directed) nu. This gene encodes a DNA polymerase type-A family member. The encoded protein plays a role in DNA repair and homologous recombination. This gene shares its 5' exons with some transcripts from overlapping GeneID: 79441, which encodes an augmentin-like protein complex subunit. [provided by RefSeq, Dec 2014] (NCBI Entrez Gene Database, 353497)
Link: http://www.ncbi.nlm.nih.gov/gene/353497
